# histone pre-mRNA stem-loop binding

Organism: Dictyostelium discoideum
Source: Gene Ontology annotations
Aspect: molecular function
Evidence codes: IBA biological aspect of ancestor

Binding to a conserved stem-loop structure found in histone pre-mRNAs.

Genes annotated directly (2):
- DDB_G0277383 (hypothetical protein): enables, IBA
- slbp (histone RNA hairpin-binding protein): enables, IBA

Identifier: GO:0071207
Parent terms: is a pre-mRNA binding
